Organism: Gallus gallus
Source: Gene Ontology annotations
Aspect: biological process
Evidence codes: IBA biological aspect of ancestor; IEA electronic annotation; ISS sequence or structural similarity

Genes annotated directly (5):
- OTUD4 (OTU deubiquitinase 4): involved in, IEA
- ASCC3 (activating signal cointegrator 1 complex subunit 3): involved in, ISS; IEA
- ALKBH2 (alkB homolog 2, alpha-ketoglutarate dependent dioxygenase): involved in, IBA; IEA
- FTO (FTO, alpha-ketoglutarate dependent dioxygenase): involved in, IEA; IBA
- ALKBH3 (alkB homolog 3, alpha-ketoglutaratedependent dioxygenase): involved in, IEA

GO term: DNA alkylation repair
The repair of alkylation damage in DNA, e.g. the removal of a non-physiological alkyl group from a nucleobase. This is usually mediated by DNA alkyltransferases.
Identifier: GO:0006307
Parent terms: is a DNA repair
